# SOX4 (SRY-box transcription factor 4) (part 1 of 5)

Organism: Homo sapiens
Source: GTRD 20.06
Method: at least one ChIP-seq meta-cluster of the factor in the promoter, -1000 to +100 bp from the transcription start site

Bound genes (14346):
MRPL54, QSOX1, FBL, ETNPPL, EXOC6B, VPS54, GOLGA8J, KRT20, TM7SF3, ANKRD34C-AS1, SPAST, WNT5B, CKAP2L, RNU6-993P, GPD1L, GSN, BTN3A1, ATP6V1H, ZNF675, DCP1B, CCAR1, ENSG00000277563, FRAT1, ENSG00000279320, ZNF621,
INMT-MINDY4, PTOV1-AS1, AL513164.1, SMC1A, TECPR2, ACP2, AC107926.1, SNX33, ENSG00000234678, NIPSNAP3B, ENSG00000279865, ENSG00000224897, SAC3D1, FAM187A, CCSAP, MAT2B, ISY1-RAB43, TAF5L, SLC25A37, EPCIP-AS1, MAF, XBP1, MARK4, NFIA-AS1, CILK1,
PLPP6, SSBP2, AC137630.3, HIRIP3, MTR, MGAT4B, ZZEF1, ZNF263, LAMTOR4, TRIP10, TMCC1-DT, LOC105374308, ENSG00000280417, RPSAP52, SASS6, ENSG00000263934, UBE2R2, RN7SK, ENSG00000241754, GPR156, H1-2, ENSG00000203709, BTN3A2, B3GALT4, AC084082.1,
OVGP1, CKAP2, KIAA2013, NDUFAF4, SFXN2, ENSG00000238266, POT1, SPHK2, CDKL5, LOC105370047, ENSG00000279742, SPAG4, LTV1, KLK13, NR4A3, NCBP2, CHMP7, JMJD8, AK7, AC009163.7, SPAG1, SNRPG, MDH1, SNN, ENSG00000203363,
SSR1, SUFU, UBA3, AC092944.1, SOCS5, UBE4A, KRCC1, ENSG00000244036, STOX1, AC004825.2, H2AC16, SSB, ENSG00000255292, ENSG00000225112, DDX18, CCPG1, RPS29, KDM5C, LDLR, ATP5MJ, TBCK, CELSR1, CEP41, SEC24A, ZFP69,
AL162595.2, SOCS4, CCDC117, PTPN12, CP, ENSG00000226412, SHANK2, AP5M1, PDE7B, SLC52A3, SRD5A3, CAMTA1, ENSG00000250602, PPIL4, ENSG00000257252, INTU, COX15, PPP1R1C, AC123595.2, UBE2S, IQCH, CPSF4, CUL5, ATL1, AC092675.1,
CUL4B, DYNLRB1, LOC100129434, MCRIP2, LOC105374328, FBXO2, LNPEP, KLHDC9, DUSP1, MTLN, MMP1, FBXO38, IZUMO4, PRELID2, TSN, KBTBD3, AL133346.1, AC013394.1, TRIDDENT, SENP7, ANKS6, CPEB1, CEP89, AC010336.1, TRRAP,
PTMA, IZUMO1R, RPL10A, NOL9, SMARCD2, TMCO1, PHKA2, IGSF9, CD163L1, CLN3, ETV1, SPIRE1, VPS29, PPWD1, PHF23, CD164, PALB2, HACD1, INTS4, DDX25, SCUBE2, GAB2, AMOTL2, HOXC4, DCAF6,
FOXK1, ZNF738, GINS1, ALKBH6, SMG8, KIAA1328, G6PC3, RCE1, GCC2-AS1, AC012313.9, RBM28, LRP3, ENSG00000226445, POLD3, OVOL2, SAP30BP, ZNF32, ACACB, TGM5, POLR1C, ADAR, CCDC33-AS1, ZNF717, LOC100507250, NOL3,
AL353622.2, HESX1, CSTPP1, COMMD9, C2orf76, RPS15AP6, SFR1, MIR100HG, FXYD6-FXYD2, UNC13D, EVI5, AC100861.2, REV1, ADGRB2, SYPL1, RBM42, UBR7, RPL23AP7, RFWD3, ENSG00000279262, NFIA-AS2, LOC124904039, CTF1, CASP3, VLDLR-AS1,
SPRYD7, GLB1L, ZNF606-AS1, CFAP210, MPHOSPH6, AP2A1, CORO1A, SNRPB2, SAA1, SNORD13P3, PTPN2, KCNQ1-AS1, ESPN, ENSG00000278324, NECTIN4, SLC50A1, AL354811.1, TSKU-AS1, ANXA8L1, UBE3A, CFDP1, RAB7B, KICS2, CHML, FANCG,
AC106028.2, ENO1, PCDH1, LOC105370947, WBP2, NDFIP2, RECK, ZNF529, LOC124902888, FAM174A-DT, FKBP15, QRFPR, ABCA4, ZNF780A, RNF182, PBXIP1, USP31, MAGEF1, STX4, ZNF567, BRPF1, STEAP2-AS1, NHLRC2, FDFT1, CADM1,
TMEM217, MEN1, PARK7, LOC101927608, CAPN15, AC079949.1, MFF, AL133551.1, C1orf216, FMNL3, PCDHGB2, ENSG00000272663, RPL8, GABARAPL2, DCTN3, ENSG00000272086, SDR42E1, ABCF3, DUSP13B, MBIP, MIPOL1, ENSG00000223745, ICMT, CPT1A, RGMB-AS1,
ZNF474, ENSG00000230104, PSMD14, TRAIP, ZNF630, CDKN1A, GMPPA, EPN3, GPT, GCLC, SRRM1, MRAS, SLC29A3, RTN4, TG, TMEM72-AS1, ENSG00000224418, AC073314.1, SNHG11, ENSG00000272869, FHDC1, KDM3B, RLIM, STRN, LINC01972,
CHMP1A, ENSG00000225675, RBM6, ENSG00000273189, LINC03126, SLEAR, IFIT5, ZBTB24, SLC52A2, LINC03146, LRIG3-DT, SUPT4H1, PXN, GALK2, RHOBTB3, GPR39, PRKRA, AL161421.1, EWSR1, CLCNKB, CKAP5, ENSG00000258955, IGFL2-AS1, HDX, MORN3,
SAP30, TM2D1, HMGA2, UNG, ENSG00000259595, CNPY3, NOXO1, ELN, AL035658.1, ZBTB5, HNRNPUL2-BSCL2, MEIS2, TTK, LINC00869, PEX19, IL1RN, HDHD5, PDE4D, BIRC6, POPDC1-AS1, CLIP4, CTU1, AC005342.1, NEK8, SNHG19,
AP006621.1, YAF2, ATP8B3, LINC02846, PTPRO, RAB11FIP5, TNFAIP2, FGF13, ZNF324B, AC134349.1, STK3, DRC12, SQLE, C10orf143, SNORD72, PPIA, PRCC, GSDMC, BROX, ENSG00000236021, ST7L, ANKLE2, NFE2, POFUT3, ARID1A,
PPP1R12B, RTP4, LOC124902629, GIPC2, DNAJC16, TOP2B, STAU2, ACAA2, CYB5R4, EML1, ATP2B4, PIK3C2B, SNAI3-AS1, FBLIM1, HFM1, ENSG00000234967, ENSG00000258465, AC023403.1, IL36G, EBPL, H2AC6, SLCO3A1, CHFR, HOXA7, TUBB4A,
ACAT1, AC017104.1, TOMM6, SCAMP1-AS1, LOC105372155, MIR6870, ENSG00000149557, GLIPR1L1, FBXO46, EGR1, LOC105369147, MIR8073, PRDM10, ZFYVE9, TCF7L2, CFAP61, CD4, ENSG00000272139, SLC43A3, ENSG00000259418, MARCO, RBL1, FGD3, ENSG00000275674, PTOV1,
AC084018.2, TEDC2, INO80E, GSTA2, KDM4C, ADH5, AC079305.1, ARID4A, SMARCAL1, ENSG00000280138, PTBP3, NEPRO-AS1, CPLANE1, PROS1, CSNK2A1, CFAP251, ACAP1, ENSG00000259098, BCAS3, GATC, LOC105370670, ENSG00000260537, ATP6V1E1, AIG1, ENSG00000256044,
CEBPA, SSNA1, RBM12, PPP4R1, GEN1, LINC02323, TXNRD1, PODN, LRFN4, ACTB, LINC01775, RPS15A, TMEM79, SP3, ARAF, CPEB4, ASXL3, CLYBL, AL355581.1, ENSG00000263627, ENSG00000219608, HYAL2, ABHD6, FAM227A, ECE1,
LYPLA2, AC009486.1, ENSG00000256007, ENSG00000280852, AL732323.1, CALHM6, PHLDB1, SEC24B-AS1, ENSG00000258446, SPATA20, SNAI1, AC006449.6, ATP5MK, NAMPT, ANP32E, FAM193B, YTHDC1, ENSG00000151067, TRIM2, RNA5SP429, LINC01823, PPM1L, UBXN2A, DGCR8, TMEM144,
SKAP2, ANG, HPS3, TRABD, ENSG00000280129, AC008875.1, LACC1, H3C12, MAST3, LHX1-DT, COX7C, ENSG00000237276, MROH1, CALM2, RBX1, RPL21P122, HRAT17, CNTN2, RPGR, ZNF569, MIR3181, ENSG00000151327, TTC21A, AGMAT, CBX4,
PHYH, RAB3D, WASHC2A, CNOT7, MEAK7, RASSF3-AS1, ENSG00000280077, NUDT16, RPL18A, TARDBP, DNAJB4, LMAN2, SDCBP2, DYNC1LI2-DT, H2BC15, UBE2F, HNRNPK, MOB4, KCNK1, CENPL, ENSG00000255088, DCTN6-DT, SUPT6H, USP13, EIF2AK3-AS1,
URB2, KCNK9, ENSG00000263293, ENSG00000238048, ENSG00000259774, RNU6-7, IGF1R, NHS, DSEL-AS1, GLYATL1-AS1, ZNF22, PPFIA1, RSRC2, NATD1, BPGM, ZBED3, HSPA8, CAV1, PEBP4, ZFHX2, WAC, ZNF528-AS1, LRRC46, CDS1, UGGT2,
ENSG00000280987, VPS51, SEC14L2, USP21, GADD45B, FAM222A, C20orf96, OPN5, GPALPP1, ENSG00000260156, ZZZ3, PIGBOS1, ADPGK, NAP1L1, FKBP7, DEK, BTG1, CBX3P2, RFPL2, AC007601.2, LOC124904137, FOXM1, OXNAD1, GLRX, ENSG00000277694,
Y_RNA, FABP5P3, MSL3, ENSG00000270562, AC005696.1, ZC3H14, SLC9A7P1, ENSG00000203706, SRA1, UPK3B, OSBP2, GOLT1B, SMPD1, SCFD1, SCMH1, ENSG00000279029, ARSD, ENSG00000236617, AC005837.4, NGRN, BCHE, PARAIL, INO80D, ANKRD17, LOC730668,
ARMH4, RAB8B, MYRFL, DRC4, TP73-AS2, ZNF335, ARHGAP44, MTMR9, GIGYF2, AC006974.1, DTNA, AC010913.1, ZNF639, ENSG00000228801, TRBV13, ATP5IF1, CDYL-AS1, EXOC1, MRPS28, S100A11, CACNA2D1, ENSG00000130703, TOP6BL, WDSUB1, PHIP,
ING2-DT, ALKBH8, ELP2, PSMA6, Z95114.4, DLG5, ZSWIM7, MAP7D1, SUSD6, CWF19L2, SNX21, TEX9, ENSG00000226604, ALDH7A1, CFAP73, WWP2, SLC25A51, OPA1, MOK, FNDC3B, ENSG00000277830, CCNB1, B9D1, CAP1P2, AC104985.1,
PEX13, MYO1A, TMEM259, CLCN6, ZNF688, SPATS2L, SCYL1, ENSG00000236869, SF3A3, ENSG00000230310, OCLN, CCZ1, TFPI2, FOXJ2, MOSPD1, MYCL, CSTBP1, RIMS2, MIEF2, RNA5SP18, MAP4K3, NPHP3-ACAD11, ENSG00000257193, ADK, ENSG00000260735,
MBP, AL138767.1, CNEP1R1, CSDE1, ENSG00000275437, RNASE4, CINP, SLC35B1, CALR, NOS2P4, RWDD3, IQCM, ENSG00000281311, PITPNB, TMEM132A, RBMS1, ZNF66, ENSG00000250299, PDLIM1, ENSG00000248092, ZER1, MRPL10, RAB37, FRAT2, FLVCR1,
ENSG00000282996, MARCHF6, PAN2, CCND1, ENSG00000280302, AP000240.1, SDHD, HLA-DMA, RPS6, ZFAT, LRRC40, TMEM214, UMAD1, EXOC3L1, SLFN5, NMNAT1, AL137060.3, TRAV39, CXCR2, TMEM243, PPP1R2, VAV1, PDZD7, LFNG, PRXL2C,
MYBL1, ZNF319, EZH2, HYCC1, LOC107984643, CCDC77, SEC13, ENSG00000257379, IDH3A, SLC44A2, NOL4, DDC-AS1, AC103724.3, NAB1, DYNLL1, DNAJB14, PPP2R3B, LMNB1-DT, ZNF143, RNU5A-1, BAD, NUMA1, AP004609.3, PSME3, TIMM17B,
PSD4, B3GNT5, BGLAP, WARS2, CTTNBP2, BCL10, STAT3, OCEL1, AC023300.1, CFAP206, SCMH1-DT, CFAP299, JARID2-AS1, NARS1, SVBP, COQ5, ENSG00000225513, ELAVL2, ALOXE3, SPDYA, TMEM51-AS1, GNL1, ETFRF1, ZNF684, SLC2A9,
IDH3B, NUMA1-AS1, SPPL3, AL450468.2, RAET1E, AC069185.1, MBL1P, RPS21, CIAO3, AL365295.1, FBXO48, KIF1B, LINC00885, NT5DC4, ARMC9, RAB11FIP2, MC1R, NDFIP2-AS1, SPINK5, CISD1, ZMYND19, ZMAT3, SLC14A2, GPR151, VAX1,
SRCAP, VTRNA1-1, ENSG00000236411, FHIP1B, TMOD1, CHILL1, SLC36A4, LINC02609, SLC38A2-AS1, ENSG00000281348, KDSR-DT, AL158151.3, ZNF286A, SERPINI1, ANAPC7, INPP5A, NEIL2, ZNF302, TTC1, MRPS11, OLAH, UTP14A, BCAP29, ENSG00000280303, SPATA24,
CYTH2, CLPB, ENSG00000272617, AC100778.3, ENSG00000225762, PDSS1, UBE3B, RCC1L, HAGH, ZNF212, HCG25, EIF4A3, ANLN, ZAN, PRADC1, ENSG00000186301, PAWR, KRABD4, ANKRD36B, IARS2, CYB5R5, MYCBP2, LMX1B-DT, YTHDC2, MYT1,
OLA1, BLMH, RPL23AP79, CEP170, BRWD1, CPTP, SOS2, RPL18AP16, RBMS2, MIR301A, FLJ33534, ENSG00000228322, HERPUD2-AS1, LINC01978, TAF12, ITGA7, ENSG00000277981, ECI1, IMPACT, LCN2, TNFRSF10C, PIK3R4, LASP1, AC117394.2, ENSG00000141979,
EPHB3, SERAC1, ENSG00000279692, ENSG00000234350, RPL7, FOXC2, DPY19L2P3, CHRNB4, AC245014.1, NOTCH1, AL645608.8, ENSG00000235189, BCAR1, ACP1, EPHX4, ENSG00000279789, ZNF770, MELTF, FERMT1, SEC16A, POLR2D, THBS4-AS1, UPK3A, PICALM, AC068205.2,
HIBCH, TLNRD1, CDC37, ARID3B, RRAS2, YAP1, ENSG00000234816, LOC124904890, PNPLA7, ENSG00000233246, GATAD2A, LINC01359, ATXN3, ENSG00000251015, ZNF784, C6orf62, COL4A5, AC145207.7, AC023509.3, TMEM47, DENND2A, C3orf80, PKNOX2-DT, GPR19, NIN,
EXD3, ENSG00000259378, RNF121, AP3S1, KCNS3, ZFAND2A-DT, TCP11L1, ANXA11, ASB7, MKRN2, VPS9D1, IL34, DNM1, CHRNA7, CAVIN3, IDH1, COX10-DT, AC025857.2, AKR7A2, INTS6, CCT5, SLC19A1, GGCTP1, USP54, ENSG00000229473,
MORC2, CDR2, YWHAE, FAM53B, RPL3, GPAT4, LOC102723305, PCLO, ENSG00000256861, CTAGE16P, UTP4, RNF44, DHX16, AC079414.3, GOLPH3L, SUPT5H, RPE, ENSG00000246323, ANKEF1, IBA57-DT, SNX19, FKBP2, SNX29, ADHFE1, VEGFC,
ACTR3B, ROPN1L, PLEKHA5, ENSG00000272931, HOMER1, BORCS8, STYK1, APTX, APOO, STX7, SCAMP3, MIMS1, LOC102723324, SHOX2, AKAP19, RN7SKP114, TMEM68, DIAPH1, CMC2, FLCN, KDM4D, LRRC37A3, ERGIC2, LTBP2, PTRH1,
LOC105370969, SRI, ZNF711, ENSG00000169084, INHBE, CCDC85C, ZNF713, HOXC5, PARP9, RBBP8NL, HDAC8, STEAP2, CHRNB1, AKAP3, MIX23, RAB4A, ACCS, ADAMTS10, GOLM2, TOB2, CAV2, SETD5, FZD2, LOC105372705, PSME2,
LOC388282, GGPS1, ANKRD2, C5orf47, LGMN, YEATS4, PTGS1, TMF1, DIPK2A, SLC25A32, LYSET, RASL11B, MAP3K7, RFX5, LINC00908, MRPS18A, KIF7, PTGER4, LERFS, RPL38, PAQR6, SAXO1, ENSG00000273179, ENSG00000250929, SEPTIN2,
OSBPL5, AL161937.1, ZNF266, CCND2-AS1, FBXO7, NCSTN, SH2D7, MTHFD1L, ARHGAP28, HTR7P1, TRIM16, NHLRC1, RBPMS-AS1, KLK5, LOX, CATSPERE, MIR141, SPARC, ACSF2, ERMP1, C6orf58, TMEM161A, KARS1, MRPS30-DT, FAM222B,
PIK3R3, LOC124904522, SNAP47, AC104653.2, RORB, USP7, CDK2, LEMD2, AC021188.1, LOC105370061, ISL2, ENSG00000271727, CCDC142, MUC12, STON1, DPP9, AFG2A, FZD8, SGSM3, MS4A6E, ZMYND12, LAD1, URGCP-MRPS24, DHRS1, KNSTRN,
GAMT, LTN1, ENSG00000274293, COPS8, CEP290, ENKUR, MAP6, LINC01864, ENSG00000245526, MIR548E, AC004241.4, KAZN, ENSG00000220139, MARCHF7, LINC01482, POC5, MAN2B2, ERAP1, PAFAH1B1, TIMM21, UROS, RGS9BP, AC022784.3, GTF3C2, MAGOH,
ABRA, SRSF10, NDUFA6-DT, ANKRD24, H2AL3, ENO3, AL132712.1, FAM76B, ENSG00000272459, KDM2A, ACOT7, LRRC34, ENSG00000184220, SMAD3-AS1, SNORA38, SLC20A1, ENSG00000216775, GAS1RR, RGS14, AL136131.2, TRAPPC2, ENSG00000272677, TPRKB, USP43, ENSG00000246877,
LOC101928893, ENSG00000253395, TDP2, PLXND1, NCOA3, ENSG00000255254, NARS2, ENSG00000233871, SEC61B, SH2B2, CGRRF1, PPIP5K2, RNU6-430P, EFEMP1, PHF10, ZNF445, ENSG00000259316, GTF2A1-AS1, AQP5, DCAF11, SLC25A42, TMEM123-DT, PLEKHM1, SLC13A3, FEM1B,
ATL3, ZNF724, AAMDC, PIGS, NSMCE2, U2SURP-AS1, IRX3, EIF3I, SLC38A2, FRG1CP, C6orf141, GTF2B, AC007848.2, GPD1, WDR25, LYSMD3, LMLN, H2BC4, MYL11, LAMA2, PPP1R26, NEK7, LOC124904795, CDK5, UBE2J1,
ENSG00000267002, MORF4L1, AC040934.1, AL139280.1, KLC4, SRPX, AL591845.1, IFT38, BFAR, PLGRKT, TBL1X, ZNF793, LCNL1, ZNF706, SETD2, OSCAR, WIPF2, RC3H1-DT, VPS45, AC121761.2, EMC4, ENSG00000235042, SHLD3, RABGAP1L, AC013762.1,
RPS27L, RN7SL736P, RRP1B, PTPRA, ENSG00000176700, PADI2, VPS37D, CCDC8, AGL, UGDH, LIN37, ENSG00000259003, CRACDL, SNX3, FRMD5, ENSG00000283117, PCSK1, SMYD4, IFT172, RERG, MMP10, ENSG00000273004, AL021026.1, ENSG00000248101, ENSG00000221031,
NME4, IFIH1, LCN8, TAPT1, COL4A6, TUBD1, LINC00682, SNORD54, AC124276.1, ZNF425, SNRPA, NDUFS3, MACF1, SWT1, HGH1, LOC105373418, ZFYVE1, DHRS4-AS1, TAFA2, RAB20, RFX1, SNX13, DMTF1-AS1, TBC1D29P, RPS27,
DYNLT4, TAMM41, AKIRIN1, TYK2, ZNF584, P4HTM, AC092279.1, ERCC2, ACADM, FOCAD-AS1, AC130343.2, ACTMAP, ZKSCAN5, STAM, ENSG00000279114, YDJC, CCNL1, ENSG00000253227, LMNB1, IL4I1, ADORA2A, BPNT2, PPAN-P2RY11, ASTN1, ENSG00000279884,
ENSG00000258674, RBAK, LINC02985, MAP3K9, ENSG00000247699, MRPL45, DMRTA2, LINC01484, ENSG00000260498, ADAM11, NUBP2, AC087289.2, LDHD, MBTD1, APBB3, SEPTIN7P2, AHNAK2, SGSM2, LINC01730, ENSG00000224358, HNRNPA3P11, HRH1, XRRA1, ENSG00000258101, RPGRIP1L,
SSH1, RIPK2, PCNX2, WDR36, TPK1, MIR4776-2, AC010327.5, MED15, ZNF45, PERP, SNORA26, MCTS1, DEAF1, SPACA6, AP000317.1, PBRM1, PARP6, DCAF13, NKX3-1, MTSS1, AP003393.1, PEX39, ENSG00000249572, UBXN11, HSPA1B,
SLC2A6, RASD1, SYNE1, FAM222A-AS1, POLB, KIAA0040, RND3, SCRN3, TNFRSF11B, LRRC37A11P, RN7SL357P, CFAP77, CUTC, MRPS24, IL6ST, AL365436.2, ZNF582-DT, ENSG00000228065, LOC101929408, CFAP68, ENSG00000237158, ERICH6-AS1, TTI2, ENSG00000174680, LOC107986453,
TMEM126B, NCOA7, RN7SKP218, ENSG00000250938, RPUSD4, PLEKHD1, ACTA1, HMGB1, ZNF607, POLR3H, SLC4A4, HMCES, TFE3, ZNF593, DHCR7-DT, ZBTB11-AS1, CDKN1B, TNK2, APTR, MED6, UBR2, ARRDC3-AS1, ENSG00000256721, CPNE1, PCNT,
ZCCHC18, EIF3J-DT, PVT1, NIPAL2, DLX2-DT, VEGFB, ANKRD7, NEDD8, ADD2, ZYX, ENSG00000256164, N4BP2, OR10J6P, CRYBB2P1, EVI5L, HCG20, NBPF25P, ENSG00000116957, MIR4510, PSMG4, ZNF432, MRM3, ENSG00000225398, DNTTIP1, BORA,
TSPO, THBS3, ARSJ, MBNL1, ATP6V0B, HSCB, SHD, LINC02983, ZNF426, ZNF254, SUCLA2, AKAIN1, RNF135, ENSG00000216378, CCDC50, BMPR1B, ENSG00000224086, ENSG00000244619, ENSG00000236514, ENSG00000267140, MUC17, ZNF135, MYOM3, LARS2, CCDC171,
NAA15, RNPS1, ANKRD13B, MIS18BP1, HIVEP1, NUBPL, RPL5P11, TSC1, MAF1, CNN3, NEK1, MTF2, STPG2, RPS21-DT, KRTAP5-5, MRPS31, AC004771.3, WASHC4, CLCN3, RNU7-194P, ENSG00000252211, ENSG00000273129, GPHN, DTWD2, GBA1LP,
TMEM44, LINS1, H3C6, CD81, RPL5, ENSG00000214288, NAV2, FTCD, C5orf52, RDH13, SLC25A28, UBXN6, ENKD1, LHFPL5, ENSG00000120709, ENSG00000250770, POMP, SETD1A, CLASP1, CUEDC1, CABP1, ENSG00000260641, RNU6-951P, AC010504.1, AC105206.1,
UMPS, LIAS, NDEL1, LINC00479, RAD52, COMMD6, WDR54, hsa-mir-423, SLC9A4, ZNF407-AS1, RMDN3, SUGP2, FTL, CDKN3, PICK1, TYW3, ENSG00000248222, SAXO6, REPS1, ANKRD37, LOC105369167, PCAT19, ENSG00000277072, WDR13, CLDN7,
AL009181.1, ENSG00000228485, CALR3, SLC35F6, DGKZ, MTHFD2L, ENSG00000256028, KIF9, PLA2G4C, VEGFA, SLC39A7, TNS3, UBTF, AP000769.2, SNCA, LAMC2, ENSG00000273721, AL589743.4, ENSG00000251396, ENSG00000255198, AC118553.1, ENSG00000260213, ENSG00000224505, GATAD2B, TEX10,
S100A2, MMS22L, DNAAF4-CCPG1, LINC02010, ENSG00000235790, SLCO4C1, ADM, SLC35E2B, LINC01562, ADGRL1, AL359081.1, LPGAT1, ENSG00000255663, HMGA1, JRKL, NEDD4, TMEM165, AL138831.2, SPMIP8, GLYCAM1, CRYZL2P, PGRMC2, ABCC9, TLE1-DT, ALG10B,
CLU, ZFP69B, ZNF880, PIGW, PIPOX, CDH24, CARD10, RBCK1, PDE4D-AS1, TCF7, PFKFB4, BCL6, STK32B, ZNF775-AS1, LOC100420066, IFT52, ENSG00000243280, HSDL1, TRPC3, ERCC6L2-AS1, AKNA, RALGAPB, ENSG00000270332, PKD1L2, LOC101928708,
BCR, TICRR, ENSG00000279257, ZNF516, CRIP3, KAT5, SLC31A1, TMUB2, ANKRD23, MAN2A1, AL392046.1, MIR7-3, KLHDC2, GNAL, GFOD2, TUSC2, MIR4289, CHST12, DMGDH, MIR425, AAAS, HSPA13, LINC00339, NUDT6, TMEM237,
ENSG00000255921, ANKRD12, EHHADH, DNAJA4, YPEL5, PPFIA4, RRAGC, NMNAT3, NR2C2, PARP2, AL645941.1, ACOT2, MIR4525, ENSG00000281010, NUS1, MAP1S, FOXQ1, EIF4E3, FILIP1L, MAML2, MGC27382, BICD1-AS1, SRP68, HS3ST2, ZMYM3,
ULBP3, HEY1, PTHLH, ANKRD33B, NOB1, ADAM17, CCDC162P, LINC02363, TBC1D14, ENSG00000214646, NHP2, ENSG00000274430, LMO4, POLR2F-AS1, TSPAN12, MRPL20, AC073842.1, FBRS, PAWRP1, TRAF3IP2, KLHL3, ENSG00000233565, MICALL2, ZNF48, TSPAN9,
ENSG00000215006, ENSG00000180385, AL136298.1, ETS1, IL23A, ARHGEF17-AS1, ENSG00000227568, SIX5, MYD88, MARK2, DRAXIN, SPRED2, PCTP, INTS7, ZNF618, TOGARAM2, RPS20, ZNF512, CABLES1, ENSG00000278013, ENSG00000229167, MARCHF8, BCCIP, SAMD4A, SLC2A4,
SLC16A2, UMODL1, CD44-DT, AC233992.3, EIF2B4, ARHGAP18, ENSG00000230992, PRKCH, BDH2, GPRC5A, TCF12, ENSG00000259609, ENSG00000280890, UBD, DGAT2, UAP1, DSG2, NUDT3, NDUFC2-KCTD14, USP3, CNPY1, AKAP2, ZCRB1, MDK, CWC15,
ENSG00000179277, CDC42EP2, MLF2, LINC02518, ENSG00000258544, MIR9-1HG, TTC38, VNN2, CTH, ENSG00000266865, CCZ1B, LMNA, TRIM28, TBL3, CNIH2, THBS4, RBM7, ENSG00000254762, RERE, COX7A2, CYP2S1, RPS12, ZNF771, SBF2, IL11RA,
ENSG00000269054, SCAND1, SMNDC1, XRCC4, SLC25A53, CD99L2, AC091133.3, ENSG00000269749, MRPL24, TAP2, UBE2N, ANP32A, DNTTIP2, SPTSSB, PCMTD2, ZCCHC2, NAPG, ARL5A, CD68, DSEL, PABIR2, ENSG00000262633, DDR1, TFDP2, PACRGL,
SFXN5, ZNF843, IPO11, USP6NL, AGBL2, BMAL1, RNU6-1105P, CCR5, DMXL1, ZNF845, AP002478.2, ENSG00000258531, CYB5D2, FOXN4, CTBS, ACOT11, TYSND1, CZIB, HLA-DOB, TTC8, LOC105371129, MEMO1P4, MALT1, RAB33B-AS1, KLF15,
ENSG00000267059, ENSG00000269107, TMBIM4, PRANCR, RNU6-952P, BLOC1S5-TXNDC5, SEC61G-DT, ACTN1-DT, MRRF, RER1, GOLGB1, LCE1E, CCDC92, TRAF1, MPZL1, NXF1, SEC11A, SH2D4B, SEPTIN9-DT, APOBEC3B, SUPT3H, RPSAP31, TTC5, ANKRD42-DT, YTHDF1,
STAMBPL1, RPL41, ENSG00000271109, ANAPC5, RNA5SP491, ARFGEF2, MAP3K3, LENG8-AS1, RABL6, NIT2, SH3KBP1, CLMP, AC079336.1, B4GALT7, ENSG00000228393, PPM1J, RPL36A-HNRNPH2, RNF34, NCOR2, SNORD114-28, CLEC2B, TFAM, FNIP1, ENSG00000259080, KMT5C,
AGO1, TOR2A, ACSL1, ZKSCAN8, PDLIM7, EYA2, AP4E1, SCD5, KAT2B, ENOX2, RARA, ANO2, UTRN, CXCL16, SH2D2A, ENSG00000273654, PWP1, PRMT5-DT, GUSBP5, ENSG00000265008, MIR4300HG, ZNF579, DTD1, ALG1L9P, COX20,
DCAF12, MST1, ZNF597, E2F4, FRMD4A, HMSD, AC138207.4, CCNT1, EPHA3, SF3B3, PTPRU, RTP1, RN7SL624P, AC074050.2, ARHGEF4, HSPB6, TMEM234, CALU, RAB5A, WRAP53, DBT, KCNB2, ENSG00000259404, ENSG00000226756, AL163974.1,
LCORL, ENSG00000146147, ENSG00000242267, CFAP96, B4GALT2, DDHD1-DT, TARS1, SPMIP5, MLXIPL, STAU1, LIN52, LONP1, SUSD4, SHROOM3, FAM220A, STX10, ENSG00000278026, NKX2-5, COMMD4, AP001107.5, AL355001.2, LAMA3, ENSG00000188086, PHF3, TSLIG3B,
AC015802.4, EIF4EBP3, FBLN1, ANKRD53, PKNOX1, NEDD4L, MUC6, MKNK2, ZBTB20, TMIGD3, AC034187.1, DAP, RASGRP2, ARFIP2, MED30, LIG1, NUDT18, KANK2, SNORA78, AK8, TMEM143, POLL, RSL1D1, AFAP1L2, ACVR1,
OGT, TMBIM6, OTULIN-DT, RSPRY1, MMP16, HEY2-AS1, YBX3, NEFM, PPP1R7, HOXB-AS1, RNU7-124P, SLC41A3-AS1, HAUS5, ZC2HC1A, CPVL, AC135048.3, SSBP3, VCP, RAD51AP1, SLC48A1, ZNF583, SLC6A12, P3H2-AS1, RASSF1-AS1, AURKAIP1,
APPL1, POLR2L, C1D, MTHFD2, PRODH2, ENSG00000256514, TMSB10, LRRK2, PLXNA4, PNPLA2, MYPOP, HLA-DPB1, RPN1, TOM1L2, RHPN1, DUSP16, ENSG00000231547, RBM4B, RAPGEF4, LINC01686, SELENOK, AL135960.1, CIBAR1, GLMP, ZNF561-AS1,
KLHL9, PITX2, LOC105371430, LINC01625, LOC124902453, HNRNPUL2, ANKRD65, ENSG00000279641, PFDN4, TM9SF2, RPL27, FANCD2, FGFBP2, ENSG00000115239, RNA5SP240, GARS1, DCAF5, RAPGEF2, ADNP-AS1, MYNN, MON1A, C1RL, ABAT, DNAJC21, ACOX2,
INTS13, ARL13B, LOC105378482, PREB, LZTR1, NREP-AS1, IL21R, ARID2, SNAPC4, LZTS2, FSCN1, ENDOG, AL157400.5, CIAO2B, CATSPER1, RRM2, HM13-AS1, CASC18, AC068790.6, KIF6, AC093620.1, THUMPD3, CLDN6, NORAD, IFITM10,
PRKD3-DT, DAAM1, PRPF4, TMTC2, MUTYH, ZNF512B, EIF4E2, ENSG00000234200, PPP1R14B-AS1, TJP3, STK10, RAB1B, H4C6, ILRUN-AS1, ENSG00000249740, ERBB4, ENSG00000188477, SUV39H2, CEP164, ENSG00000279933, ENSG00000275784, TIGD2, AC051619.8, ENSG00000233275, NCBP3,
NVL, SULT1B1, FASTKD5, UBXN7, ENSG00000255432, AC068831.6, SFN, LOC283299, RNF213-AS1, NUP42, AL645924.1, YES1, SLIRP-OT1, ARHGEF9, POLR2J3-UPK3BL2, HENMT1, BCL9, MCOLN3, CFLAR, DKFZP434A062, UBR4, KDM5B, RN7SKP225, PAX5, DNM1L,
PRKG2, NEUROD1, KLHL25, WDR62, MIR6853, TRIL, KISS1, RNF212B, INVS, ENSG00000204709, ENSG00000259132, BRD10, IL17B, RAPGEF6, RNF26, VRK2, SF3A2, ATE1, SLC60A1, LINC00473, C11orf24, PDIK1L, FBXO30, ADIRF, RBBP5,
ENSG00000276805, TRAPPC12, TMCC1, STARD3, MED18, FAM117B, TRIB1, ENSG00000255992, COPA, BIVM, TSHZ1, SIVA1, HYKK, DNLZ, AC026620.1, STARD9, XRCC2, EVA1A, ENSG00000259953, EPN2, EXD2, PPP1R8, LINC00933, PCMTD1, PLAGL1,
LYPD5, FMN1, HAUS2, RNVU1-21, TMEM102, ZNF581, BCL9L, ENSG00000257327, AL133445.2, PRPF31, HSPA5, ARID1B, ASPH, ENSG00000228665, PIK3IP1, MBD2, SEMA5A, EIF5A, CD70, AC006483.2, ZNF83, UCN2, LOC124902178, ENSG00000247735, MRFAP1,
ABCA17P, UBE2D2, YAE1, ZNF333, MDS2, ENSG00000262304, ENSG00000103472, DNAH1, CASP8, LIN9, PIM1, MTX2, ARAP1-AS2, CSNK1D, CFL1P1, TRAPPC6A, RPAIN, ENSG00000258881, LOC124907880, HM13, CBR4, TNFAIP1, ETV3, LINC01011, CYP1B1-AS1,
LINC-PINT, AC005614.1, FBXO8, RNF146, SPSB4, CSMD2, RAB25, OTUB2, SLC25A35, ENSG00000269516, ERFE, TRAPPC4, GTF3C3, SMAD7, GALNT6, GLUD1P3, C10orf88B, H2BC17, LOC124900430, LRRC37A6P, TMEM134, HACE1, LMF2, IFNAR1, APOLD1,
H1-9P, RELA, HES1, SPARCL1, POLQ, ENSG00000225975, ATF4, SPRING1, ENSG00000253760, GSDMD, ZNF443, UNC119, EIF4A2, FAM8A1, KCNQ1, ZFP30, DEF6, SCIN, GTF2A1, AL662797.1, SRD5A3-AS1, DIP2A, CIC, PKIA, TUT7,
ENO1-AS1, LCEP1, LOC100288416, NOP53, KIF3A, DHX9, SNORD104, UNC79, ERN1, STK36, ENSG00000255966, FZD6, CEP152, MFAP5, NSMAF, AC104777.1, INTS6-AS1, KCTD18, SREK1, AC011333.1, LOC124904686, ACY3, MFN2, PATZ1, ENSG00000265118,
AP1S3, ENSG00000283411, TDRD7, ENSG00000263963, SEC62, ENSG00000182057, FAM47E, FBXW9, ZNF276, LEMD1, ENSG00000260806, RNU6-564P, STAT1, CSNK1G3, AL021707.5, SIPA1L3, GOT2, RNF149, SPAG17, RAE1, CCDC47, PRELID3A, RRP15, HEXA, LINC02009,
MVK, STARD6, BMP1, ICMT-DT, ZSCAN25, IQCN, DGCR2, MPLKIP, SNHG3, H3C1, ZNF354A, MAPKAPK5, AMMECR1, ASH2L, KDM1A, IST1, AC012368.1, GUSBP1, ENSG00000259066, UBAP1, ENSG00000249249, CALM1, HVCN1, CCDC83, STAT4-AS1,
WDR11-DT, FAM241B, ENSG00000230438, HOTAIRM1, DPCD, TUBB, ZNF547, EME1, ENSG00000260669, AP000757.2, C19orf25, CLSPN, MIRLET7IHG, LOC124909425, ENSG00000237092, HMBOX1, ARMC1, ENSG00000224361, TBX6, DDX39B, APLF, CLDN1, SNHG16, ZNF91, AGFG1,
UCP2, CIDECP1, DLL3, OASL, KRT6B, TARBP1, NBN, PAAF1, ZNF334, TOE1, EIF1B, MAK, WBP4, C8orf76, TNPO1, HOOK1, SNORD49A, ASB5, ENSG00000227036, LPAR3, DSN1, MAOB, COPB2-DT, NOP56, KNL1,
ZPR1, TSSK2, CTPS1, LTA4H, AC022007.1, AC067930.1, AGO2, SRSF3, SPCS2, VPS41, ARHGEF37, MBD4, TIMM13, HIGD1A, RUFY4, LINC02724, NOC3L, EXOC7, SP6, SEMA6C, KRT15, SNRNP70, CHTOP, ANKRD11-DT, TNFRSF1A,
ENSG00000226747, PFN1, AC244453.2, COQ2, ENSG00000259685, RIN1, ZBED3-AS1, ENSG00000259060, LETM1, BAP1, ITGAE, BCO2, SLA, ENSG00000152926, APH1B, CTNNA1, NAPRT, ENSG00000255517, ENSG00000259333, TTC31, SLC35A5, USO1, ZSCAN22, PLEKHG6, ENSG00000267261,
ENSG00000236677, STK33, LRFN5, MAP1LC3B, DNAJA2-DT, PPP2R2A, SNORA14B, ENSG00000233643, ENSG00000267717, ZNF41, DNMT1, PRKAR1A, MIR3928, RNA5SP478, KLHL38, KLHL7, CENPP, MMRN2, PPP1CC, AC090630.1, PPM1G, FNBP4, LOC124903523, PLCB4, MTRR,
CEP68, CTDNEP1, PROCA1, GIHCG, TPRG1, PPHLN1, HIRA, LOC107984851, SERPINH1, STIMATE, BMF, KLHDC4, ENSG00000270986, CEP83, SNRPA1-DT, MT-ND4, RCL1, FGF9, MT-TP, IFT70A, B4GALT3, CALHM5, IL13RA1, ENSG00000234076, RNF168,
FOS, ENSG00000248884, AL139383.1, SEC61A2, ENSG00000254893, FAM216A, ARMCX3, MIGA2, EIF2AK3-DT, ENSG00000105793, GTF2E1, MAN1A1, ZNF585B, ZNF16, ENSG00000241990, SLC35C1, AL121672.1, ABCF2, KRTAP5-14P, BCAT1, ENSG00000260899, ZNF837, THOC3, AC004584.1, LAYN,
CASZ1, DDX27, PTEN, BCL2L11, CENPT, COA7, SPSB3, ITPR1, RANGAP1, NRG1, ENSG00000279602, CENPS-CORT, TMED5, PRTG, SLC35E4, ALKBH5, BTBD7, AL049796.1, AC068473.5, MRPS22, MAGED1, TRG-AS1, LPAR2, AL022724.2, SCAANT1,
NUP93-DT, PPP1R10, TMED8, AP1G1, ZMYND10, COSMOC, E2F1, AC097713.1, NR3C2, LNPK, FCGRT, AL353803.4, EIF3L, FBXO39, FBXL6, FEM1A, LYPLAL1, SNORD2, AC024267.6, MDC1, HTR5A, ENSG00000245112, EIF1AD, MYO1B, RGL2,
CEL, LINC00501, MFAP1, SYNJ2BP-COX16, PANK1-AS1, BLOC1S1, NUBP1, ASAP1, AC073288.2, ZNF439, CD200, CEP170B, PTPRH, PDP2, TAF7, ABLIM3, SP1, ETF1, GAS1, TEAD1, S100PBP, PANK1, NSG1, RTBDN, ATXN7L3,
SRSF4, CDK12, C17orf75, ENSG00000283189, EIF3F, AC105020.6, ARL14EP, EIF2AK3, FERMT2, CWC27, AC135178.4, RPL29, AC010319.3, RPS6P14, TIMM8A, ENSG00000256407, SYNGAP1, NFKB1, CACTIN, HERPUD2, SMIM13, RPS28P5, LOC124900637, CRIP1P1, SYT1,
TMT1A, CA5BP1, LOXL3, ZNF230-DT, ENSG00000269519, MYOF, MAP3K11, PRC1, PRDM16, DNAJC11, AC135050.5, AC092920.1, PTPRR, TTYH3, NSMF, PTCH1, AC145285.3, ENSG00000256098, SNORA63, B9D2, ERCC6, AC027335.1, SMIM14-DT, NUP98, RIBC1,
MRPS16, RABEP2, ENSG00000218180, PLA2G15, FOXP1, PCDHB2, BCL11B, KREMEN1, MIATNB, FH, KRT7, KIF17, ZNF708, ENSG00000258278, DENND1C, PRR4, MRPL17, ATP13A3, SLC9A8, ADCY6, SEPTIN1, HLA-V, BBX, PLCB3, FAS,
AC008507.2, MC2R, DTNB, ENSG00000258230, CCT4, DLG1, MIR4664, MDM4, DNAH14, NPY1R, AC027801.1, AC142472.1, SLC39A11, ITFG2-AS1, SCYL3, FJX1, SPATA31B1P, C1orf35, TTC9-DT, ZBTB22, ENSG00000256155, ENSG00000259564, CLN8, RAG1, BAZ1A-AS1,
GPRIN1, FRS3, HDAC4-AS1, LOC124901196, RIF1, PRRT4, AC080078.1, RNF39, PEX16, CCDC110, DHRS4L2, ENSG00000167774, FNDC3A, ENSG00000254553, SPHK1, ZNF559-ZNF177, HRCT1, DMRT2, NPLOC4, CYFIP2, CTNND1, KDM2B, KCTD5, ZNF577, NCF4-AS1,
PDSS2, EFCAB13, LOC100652758, LINC02356, RBMS3, CCDC122, COPE, ARPIN, ZNF408, DENND6B, FAM225B, ENSG00000242147, HHAT, MTMR4, ENSG00000276680, CHUK, ZNF566, KIAA0586, TRIM65, UBN1, DTYMK, MID1, MZT2A, BRSK1, METTL25B,
ENSG00000279764, UQCR11, GFUS, LOC124903587, USP35, PELO, ESRRA, ENSG00000269921, MIR5700, USP36, NIFK-AS1, TMEM109-DT, ENSG00000256591, ENSG00000271538, TMEM175, CCNB2, ENSG00000253771, DPAGT1, TRGV7, TSC22D1, HMGN4, FRMD6-AS1, POLE4P1, CHMP2A, ZNF580,
POLR3C, MCCC1, VARS2, CARD9, MFSD11, TBCEL, SMPDL3A, SLC6A15, ENSG00000228839, MANBAL, AC015849.2, SPG21, ZKSCAN1, RANBP1, MAP7D3, C9orf50, OSBPL10, MMP15, MTA3, CASK, KPNA1, SLC25A45, BRME1, UTP25, PPP2R1B,
ITK, CFTR, PSMC1, ELMOD2, FIGNL2-DT, ENSG00000123870, STAG3L3, SNHG21, ANKRD9, FGF16, TMEM39A, IER3, UTP3, ENSG00000264138, OSR2, FASTKD4, ZNF184, GTF2F2, SLC12A5-AS1, AC005391.1, ZRANB2, TIGD3, TSLIG2, STRADA, EFL1
